Antimicrobial
Homo sapiens, Human Protein Atlas

Genes (111):
- DEFB130A (defensin beta 130A)
- DEFB106B (defensin beta 106B)
- DEFB131B (defensin beta 131B)
- CST11 (cystatin 11)
- DEFB103B (defensin beta 103B)
- CXCL6 (C-X-C motif chemokine ligand 6)
- DEFB124 (defensin beta 124)
- CTSG (cathepsin G)
- H2BC7 (H2B clustered histone 7)
- SPAG11A (sperm associated antigen 11A)
- HTN1 (histatin 1)
- DEFA5 (defensin alpha 5)
- PLA2G2A (phospholipase A2 group IIA)
- REG3G (regenerating family member 3 gamma)
- LCE3B (late cornified envelope 3B)
- DEFB110 (defensin beta 110)
- H2BC21 (H2B clustered histone 21)
- DEFB118 (defensin beta 118)
- DEFB113 (defensin beta 113)
- DEFB105A (defensin beta 105A)
- DEFB4A (defensin beta 4A)
- DEFB126 (defensin beta 126)
- GBP5 (guanylate binding protein 5)
- PGLYRP3 (peptidoglycan recognition protein 3)
- DEFB130B (defensin beta 130B)
- BPI (bactericidal permeability increasing protein)
- H2BC4 (H2B clustered histone 4)
- DEFA4 (defensin alpha 4)
- VGF (VGF nerve growth factor inducible)
- DEFB128 (defensin beta 128)
- H2BC12 (H2B clustered histone 12)
- CCL20 (C-C motif chemokine ligand 20)
- PGLYRP4 (peptidoglycan recognition protein 4)
- LCE3A (late cornified envelope 3A)
- RNASE3 (ribonuclease A family member 3)
- EPPIN (epididymal peptidase inhibitor)
- DEFA3 (defensin alpha 3)
- DEFB105B (defensin beta 105B)
- DEFB106A (defensin beta 106A)
- GBP7 (guanylate binding protein 7)
- RNASE4 (ribonuclease A family member 4)
- DEFB135 (defensin beta 135)
- DEFB136 (defensin beta 136)
- DEFB127 (defensin beta 127)
- DEFB103A (defensin beta 103A)
- DEFB129 (defensin beta 129)
- HAMP (hepcidin antimicrobial peptide)
- PPBP (pro-platelet basic protein)
- HTN3 (histatin 3)
- RNASE6 (ribonuclease A family member 6)
- BPIFA1 (BPI fold containing family A member 1)
- CST9 (cystatin 9)
- LYZL6 (lysozyme like 6)
- DEFB125 (defensin beta 125)
- DEFB107B (defensin beta 107B)
- BPIFA2 (BPI fold containing family A member 2)
- DEFB134 (defensin beta 134)
- EPPIN-WFDC6 (EPPIN-WFDC6 readthrough)
- SLPI (secretory leukocyte peptidase inhibitor)
- SPAG11B (sperm associated antigen 11B)
- ROMO1 (reactive oxygen species modulator 1)
- GBP6 (guanylate binding protein family member 6)
- H2BC12L (H2B clustered histone 12 like)
- LBP (lipopolysaccharide binding protein)
- CAMP (cathelicidin antimicrobial peptide)
- PRG2 (proteoglycan 2, pro eosinophil major basic protein)
- DEFB1 (defensin beta 1)
- H2BC11 (H2B clustered histone 11)
- CHGA (chromogranin A)
- LYZ (lysozyme)
- WFDC12 (WAP four-disulfide core domain 12)
- S100A12 (S100 calcium binding protein A12)
- DEFB123 (defensin beta 123)
- DEFB131A (defensin beta 131A)
- REG3A (regenerating family member 3 alpha)
- DEFB119 (defensin beta 119)
- DEFB115 (defensin beta 115)
- DEFB121 (defensin beta 121)
- DEFB114 (defensin beta 114)
- DEFB109B (defensin beta 109B)
- ACOD1 (aconitate decarboxylase 1)
- DEFA1B (defensin alpha 1B)
- LPO (lactoperoxidase)
- DEFB104A (defensin beta 104A)
- HP (haptoglobin)
- GNLY (granulysin)
- DCD (dermcidin)
- GPR15LG (G protein-coupled receptor 15 ligand)
- LTF (lactotransferrin)
- S100A9 (S100 calcium binding protein A9)
- DEFB4B (defensin beta 4B)
- H2BC10 (H2B clustered histone 10)
- DEFB116 (defensin beta 116)
- DEFB132 (defensin beta 132)
- SPRR2A (small proline rich protein 2A)
- DEFB104B (defensin beta 104B)
- H2BC8 (H2B clustered histone 8)
- LEAP2 (liver enriched antimicrobial peptide 2)
- DEFA1 (defensin alpha 1)
- DEFA6 (defensin alpha 6)
- CHI3L1 (chitinase 3 like 1)
- DEFB108B (defensin beta 108B)
- AZU1 (azurocidin 1)
- DEFB107A (defensin beta 107A)
- S100A8 (S100 calcium binding protein A8)
- GALP (galanin like peptide)
- GBP2 (guanylate binding protein 2)
- H2BC6 (H2B clustered histone 6)
- LCE3C (late cornified envelope 3C)
- PGLYRP1 (peptidoglycan recognition protein 1)
- RNASE7 (ribonuclease A family member 7)
